# 2 iron, 2 sulfur cluster binding

Organism: Schizosaccharomyces pombe
Source: Gene Ontology annotations
Aspect: molecular function
Evidence codes: IBA biological aspect of ancestor; IDA direct assay; IEA electronic annotation

Binding to a 2 iron, 2 sulfur (2Fe-2S) cluster; this cluster consists of two iron atoms, with two inorganic sulfur atoms found between the irons and acting as bridging ligands.

Genes annotated directly (12):
- asp1 (inositol hexakisphosphate kinase/inositol pyrophosphate synthase): enables, IDA PMID:26422458
- bio2 (biotin synthase): enables, IBA
- etp1 (monooxygenase-ferredoxin fusion protein): enables, IDA PMID:11941510; IDA PMID:12741836; IDA PMID:15219990; IDA PMID:21497579; 1 more
- fep1 (Fe-sensing transcription factor Fep1): enables, IDA PMID:37923140
- fra2 (iron-sensor Fra2): enables, IDA PMID:25806539; IDA PMID:37923140; IEA
- fxn1 (frataxin): enables, IBA
- grx4 (CIA machinery monothiol glutaredoxin Grx4): enables, IDA PMID:25806539; IDA PMID:37923140; IBA
- grx5 (monothiol glutaredoxin Grx5): enables, IDA PMID:23615440; IEA
- hem15 (ferrochelatase Hem15): enables, IDA PMID:11948160
- isa1 (Fe-sulfur protein Isa1): enables, IDA PMID:11941510; IDA PMID:12741836; IBA
- isa2 (Fe-sulfur protein Isa2): enables, IBA
- isu1 (Fe-sulfur cluster assembly protein Isu1): enables, IDA PMID:11939799; IBA

Genes annotated directly: enables, IEA (4):
aif1, dre2, rip1, sdh2

Identifier: GO:0051537
Synonyms: 2 Fe 2 S cluster binding; 2 iron, 2 sulphur cluster binding; 2Fe-2S cluster binding; diiron disulfide cluster binding; diiron disulphide cluster binding; iron-sulfur cluster 2Fe-2S binding
Parent terms: is a iron-sulfur cluster binding
